GO term: methylcrotonoyl-CoA carboxylase activity
Species: Xenopus tropicalis
Database: Gene Ontology annotations
Description: Catalysis of the reaction: 3-methylbut-2-enoyl-CoA + ATP + bicarbonate = trans-3-methylglutaconyl-CoA + ADP + 2 H+ + phosphate.
Identifier: GO:0004485
Synonyms: MCCC activity
Parent terms: is a CoA carboxylase activity
Aspect: molecular function
Evidence codes: IBA biological aspect of ancestor; IEA electronic annotation

Genes annotated directly (4):
- LOC100497391: contributes to, IBA
- mccc1 (methylcrotonoyl-CoA carboxylase 1): enables, IEA | contributes to, IBA
- mccc2 (methylcrotonyl-CoA carboxylase subunit 2): enables, IEA | contributes to, IBA
- XB5906919 (provisional ortholog of methylcrotonoyl-CoA carboxylase 2): enables, IEA
